# 1110032A03Rik

Organism: Mus musculus
Source: miEAA, miRTarBase mature

microRNAs (1):
mmu-miR-669f-3p
